Organism: Xenopus tropicalis
Source: Gene Ontology annotations
Aspect: biological process
Evidence codes: IEA electronic annotation

Genes annotated directly (2):
- fbxl5 (F-box and leucine-rich repeat protein 5): acts upstream of or within, IEA
- fxn (frataxin): acts upstream of or within, IEA

Further genes annotated to more specific terms (152):
tmco1, cib3, atp2b3, stc2, atp2c2, cherp, mcub, stc1, tfr2, micu3, MGC76132, atp13a3, atp13a4, micu1, cav2, slc30a9, thada, xpr1, atp1b1, rhd, inhbc, stim1, LOC116406486, atp1a2, fth1,
cisd1, fthi, sv2b, ccdc47, commd1, rhag, psen2, LOC100488346, slc24a1, cav1, slc39a9, atp13a1, slc24a2, sco1, casr, tnfrsf11a, slc39a13, atp4a, slc24a4, atp13a5, trpc3, glrx3, trpc1, rhcg, cav3.2,
smdt1, atp2a1, atp2b1, slc34a3, selenok, atp2b2, trpc4, slc8a3, hamp2, trpc6, herpud1, scara5, atp13a5l, slc9b2, XB5932841, LOC100487926, MGC75752, atp2c1, LOC101730999, rhagl, kcnh1, iscu, tmem203, slc24a5, atp7a,
cnnm4, zng1b, aco1, slc35g1, anxa6, tgm2, dhrs7c, slc8a2, edn3, slc11a1, ireb2, cnnm3, rgn, mcu, slc30a1, slc34a2, atp7b, cib2, psen1, LOC100494846, ryr3, frrs1, wfs1, atp1a3, edn2,
XB5937757, trpc2, abcb6, atp2a3, cnnm1, slc11a2, slc8a1, cyb561, ryr1, atp1b3, MGC79725, atp13a2, atp4b, cd40, cav3, atp1b2, letm1, slc30a7, tmem165, atp1a1, slc30a5, hamp, stim2, tfrc, slc39a14,
kcnk16, atp2a2, asph, selenon, atp13a5l.2, slc39a7, calcb, atp13al, cybrd1, edn1, tmem178a, pdzd8, tmem64, atp12al, micu2, ncoa4, clcc1, abcb7, cnnm2, LOC100127794, LOC101730384, LOC100487899, mcur1, slc30a10, trpc5,
pth1r, bola2B

GO term: inorganic ion homeostasis
Any process involved in the maintenance of an internal steady state of inorganic ions within an organism or cell.
Identifier: GO:0098771
Parent terms: is a chemical homeostasis
Child terms with annotated genes: intracellular iron ion homeostasis (26); intracellular zinc ion homeostasis (12); magnesium ion homeostasis (4); phosphate ion homeostasis (3); copper ion homeostasis (5); manganese ion homeostasis (3); calcium ion homeostasis (92); potassium ion homeostasis (9); sodium ion homeostasis (10); multicellular organismal-level iron ion homeostasis (1); ammonium homeostasis (4)
